Organism: Sus scrofa
Source: Gene Ontology annotations
Aspect: biological process
Evidence codes: IEA electronic annotation

Genes annotated directly (3):
- KCNQ1 (potassium voltage-gated channel subfamily Q member 1): involved in, IEA
- KCNE5 (potassium voltage-gated channel subfamily E regulatory subunit 5): involved in, IEA
- NPPA (natriuretic peptide A): involved in, IEA

GO term: regulation of atrial cardiac muscle cell membrane repolarization
Any process that modulates the establishment or extent of a membrane potential in the polarizing direction towards the resting potential in an atrial cardiomyocyte.
Identifier: GO:0060372
Synonyms: regulation of atrial cardiac muscle cell repolarization; regulation of atrial cardiomyocyte membrane repolarization
Parent terms: is a regulation of cardiac muscle cell membrane repolarization
Regulates: regulates atrial cardiac muscle cell membrane repolarization
